Organism: Canis lupus familiaris
Source: Gene Ontology annotations
Aspect: cellular component
Evidence codes: IEA electronic annotation

Genes annotated directly (2):
- CLTA (clathrin light chain A): located in, IEA
- CLTB (clathrin light chain B): located in, IEA

GO term: postsynaptic endocytic zone cytoplasmic component
The cytoplasmic component of the postsynaptic endocytic zone.
Identifier: GO:0099631
Parent terms: is a cell cortex region; part of postsynaptic endocytic zone
